Set: dysentery
Species: Homo sapiens
Database: Harmonizome dataset DISEASES Text-mining Gene-Disease Association Evidence Scores
Description: An intestinal infectious disease that involves inflammation of the intestines, especially colon, due to chemical irritants, bacteria, protozoa, or parasitic worms, which results in severe diarrhea with passage of mucus and blood. (Human Disease Ontology, DOID_12384)
Set type: disease
Association: gene-disease associations from automated text-mining of biomedical literature
Measurement: association by text-mining

Genes (136):
CD79A, PHB2, CYLC2, YJU2B, USP32, USE1, GALM, PELO, PEAR1, UGGT1, MYO1B, NHERF4, SENP6, QTRT1, MUC3A, CREG1, WDFY2, MIR95, COTL1, GPI, LYZ, RNF112, GAL, PGA4, PGA3,
RPL3, ZNF185, ZNF224, MRAP, MORF4, MUC5B, CACNB4, SLC18A3, HK1, POMGNT1, CELF2, WARS1, PEX14, SRCIN1, CD4, ASIC2, SCNN1D, ONECUT3, BIN3, ALDOC, TFF3, MEMO1, LTF, PPA1, GML,
ENGASE, TF, PPT2, SUMF2, IARS1, SLC29A2, SIM2, GALE, HES4, HIF3A, TES, USP9X, CLCA4, ALB, ALDOB, TMPO, PNMA1, CARD17P, HOPX, HM13, DYNLRB1, RFX1, HP, KCNK2, HPR,
TNNT1, CLCA2, CXCL3, GRAP2, TJP2, LCK, ALDOA, SEMG1, ST8SIA2, ALPG, ALPP, ALPL, CHIA, IL1B, LRBA, OR6B2, ALAS1, HHAT, KRT9, CACNA1B, GSTA3, GSTA2, GSTA4, GAST, SLC26A3,
GSTA1, EED, SIL1, MPO, CLEC3B, CAT, CLCA1, GZMA, GLB1, FLNA, CHM, CASP3, TJP1, CNOT2, OR10K1, TNFRSF11A, AK6, TAS1R3, CAPN2, EMP1, PORCN, ANO1, TSPO, RNASEH2A, TNF,
ZMPSTE24, EPGN, TTR, MUC2, NOS2, HMGB1, CRP, CLEC3A, NFKB1, COL3A1, CLEC2B
